# chorismate biosynthetic process

Organism: Schizosaccharomyces pombe
Source: Gene Ontology annotations
Aspect: biological process
Evidence codes: IBA biological aspect of ancestor; IC inferred by curator; IEA electronic annotation

The chemical reactions and pathways resulting in the formation of the unsymmetrical ether derived from phosphoenolpyruvate and 5-phosphoshikimic acid formed as an intermediate in the biosynthesis of aromatic amino acids and many other compounds.

Genes annotated directly (5):
- aro1 (multifunctional aromatic polypeptide Aro1): involved in, IBA; IEA
- aro2 (chorismate synthase): involved in, IC; IBA; IEA
- aro7 (chorismate mutase): involved in, IC
- SPOM_SPAC24H6.10C (phospho-2-dehydro-3-deoxyheptonate aldolase): involved in, IC; IEA
- SPOM_SPAP8A3.07C (phospho-2-dehydro-3-deoxyheptonate aldolase): involved in, IC; IEA

Identifier: GO:0009423
Synonyms: chorismate anabolism; chorismate biosynthesis; chorismate formation; chorismate synthesis; shikimate pathway
Parent terms: is a dicarboxylic acid biosynthetic process; is a chorismate metabolic process
